# YEATS2

Organism: Homo sapiens
Source: Enrichr library Enrichr Submissions TF-Gene Coocurrence
Set type: genes that most often occur with a transcription factor in gene lists submitted by users
Resource: http://amp.pharm.mssm.edu/Enrichr

Genes (299):
ABCA1, ABCC5, ACTN1, ADAR, ADNP, AFDN, AFF1, AFF4, AGAP1, AGRN, AHCTF1, AHNAK, AKAP12, AKAP13, ANK3, ANKRD11, ANKRD12, ANKRD17, ANLN, ARHGAP21, ARID1A, ARID1B, ARID5B, ASAP1, ASH1L,
ASPM, ATAD2, ATP2A2, ATRX, AURKB, BAZ1A, BAZ1B, BAZ2A, BBX, BCL6, BHLHE40, BIRC6, BPTF, BRWD1, CAD, CCNL1, CD44, CDK6, CDKN1A, CELSR1, CENPF, CEP170, CHD2, CHD3, CHD4,
CHD6, CHD7, CHD8, CHD9, CHEK2, CKAP5, CLASP1, COLEC11, CREBBP, CTDSP2, CTNNB1, CUX1, DDIT4, DDR2, DDX17, DDX21, DHX9, DICER1, DNMT1, DNMT3A, DNPEP, DOT1L, DPYSL2, DST, DYNC1H1,
ECT2, EFNA2, EGR1, EIF4G1, ENAH, ENO1, EP300, EP400, EPRS1, ERRFI1, EZH2, FADS1, FANCA, FASN, FAT1, FLNA, FLNB, FN1, FNBP4, FNDC3B, FOS, FOSL2, FRYL, FSCN1, FUBP1,
GAPDH, GIGYF2, GPI, GSE1, GTF2I, HELZ, HERC1, HHAT, HMGCS1, HNRNPU, HOOK1, HOOK2, HSP90AA1, HUWE1, IGF2R, ILF3, IRS2, ITM2C, ITPR1, IVNS1ABP, JARID2, JMJD1C, JUN, KAT6B, KDM3A,
KDM4B, KDM5B, KDM6B, KHSRP, KIDINS220, KIF1B, KLF6, KLHL24, KMT2A, KMT2C, LAMC1, LARP1, LCOR, LDHA, LDLR, LIMA1, LMNB1, LPIN1, LPP, LRIG1, LRP1, LRRFIP1, MACF1, MAP1B, MAP4K4,
MARCKS, MARCKSL1, MCM2, MCM3, MCM4, MCM6, MCM7, MDN1, MED13, MED13L, MELTF, MGA, MKI67, MRPS7, MRTFA, MSH6, MYC, MYCBP2, MYH10, MYH9, MYO10, MYO9B, MYOF, NAV1, NAV2,
NCAPD2, NCOA2, NCOA3, NCOR1, NCOR2, NDRG1, NF1, NFAT5, NIPBL, NKTR, NSD2, NUP153, OGT, P4HA1, PAM, PARP1, PARP14, PDPK1, PFKFB3, PFKP, PHF21A, PHIP, PIGU, PITRM1, PKM,
PKN1, PLEC, PLOD2, PLXNA1, POGZ, POLR1B, POLR1G, POLR2A, PRC1, PRKCA, PRKCSH, PRKDC, PRNP, PRRC2B, PRRC2C, PSD3, PTP4A3, PUM1, PXDN, RAI1, RANBP2, RERE, RFX7, RIF1, RLF,
RNF213, RREB1, RRM2, SERPINB8, SETD2, SETD5, SFPQ, SH3PXD2A, SIPA1L1, SLC2A1, SLC2A3, SLC38A2, SLC4A7, SLC7A5, SMAD3, SMARCA2, SMARCA4, SMARCA5, SMARCC1, SMC4, SMCHD1, SMG1, SON, SOX4, SPAG9,
SPEN, SPTBN1, SRCAP, SRRM2, STAT1, STMN1, SVIL, SYNE2, TANC2, TBL1XR1, TCF4, TFRC, TJP1, TMPO, TNRC18, TNRC6B, TNS1, TNS3, TOP1, TOP2A, TOPBP1, TPR, TPX2, TRAF3, TRIO,
TRIP12, TRRAP, TXNIP, UBAP2L, UBR4, UBR5, UTRN, VCAN, VCL, VEGFA, VIM, WNK1, WSB1, XPO1, XRN1, YLPM1, ZFC3H1, ZFHX3, ZFP36L1, ZMIZ1, ZMYM4, ZMYND8, ZNF292, ZNF462
